Gene list: elevated hepatic transaminases
Species: Homo sapiens
Database: Harmonizome dataset HPO Gene-Disease Associations
Description: Elevations of the levels of SGOT and SGPT in the serum. SGOT (serum glutamic oxaloacetic transaminase) and SGPT (serum glutamic pyruvic transaminase) are transaminases primarily found in the liver and heart and are released into the bloodstream as the result of liver or heart damage. SGOT and SGPT are used clinically mainly as markers of liver damage. (Human Phenotype Ontology, HP_0002910)
Link: http://compbio.charite.de/hpoweb/showterm?id=HP:0002910
Set type: phenotype
Association: gene-phenotype associations by mapping disease genes to disease phenotypes
Measurement: association by data aggregation

Genes (112):
COG6, RBCK1, DPM3, TREX1, PEX19, JAG1, SERPINA1, ALAS2, VPS13A, ACOX1, CBS, SLC37A4, HSD17B4, ATM, SLC25A20, CD19, ICOS, LRBA, MRPL44, RNASEH2C, POLG2, SLC22A5, HBB, TNFRSF13C, TNFRSF1A,
GDF2, CYC1, SRD5A3, NFKB2, AGL, PSMB8, FAH, RPGRIP1L, HSD3B7, CPT1A, POLG, POLD1, GNMT, NGLY1, HLA-B, ALG6, LBR, ATP8B1, COG4, TNFRSF13B, ADK, ACAD9, PHKG2, VIPAS39, RNASEH2A,
DOLK, SBDS, F5, DPAGT1, DPM1, ALMS1, VPS33B, HADHA, CC2D2A, FAN1, HADHB, CAVIN1, PNPLA2, ALDOB, TMEM67, ERCC4, MRPS16, HNF1B, PMM2, MVK, MPV17, AMACR, GPD1, TRMU, ABCB4,
BRAF, SC5D, HFE, TNFSF12, EIF2AK3, CYP7B1, ACADM, YARS2, FBXL4, PGM1, OFD1, PEX13, SLC25A13, TMEM165, INPP5E, ADA2, AKR1D1, CR2, BCS1L, COG8, SLC30A10, JAK2, CPT2, PHKA2, MRPL3,
DGUOK, GNAS, DLD, OCLN, TFR2, CD81, IGHV4-34, TWNK, MS4A1, G6PC1, LHX1, PRKCD
